Organism: Homo sapiens
Source: Harmonizome dataset TargetScan Predicted Nonconserved microRNA Targets
Set type: microRNA
Association: target gene-microRNA associations predicted using nonconserved miRNA seed sequences
Measurement: association by computational motif search

Genes (343):
EDN3, TRAF6, NCAPG2, THAP12, ATP8B3, ZNF490, DPP10, EPCAM, SLC25A18, PERP, THEMIS, KRTAP2-2, SMPD1, SYT11, MCL1, STRN3, COPB1, CHST5, ILDR2, SLC39A10, CD58, RPUSD1, TPX2, NUDT11, NIP7,
DET1, VPS25, DAPK1, ASPH, SERINC5, SMIM9, CTC1, CHN2, P2RX7, NAALAD2, BDKRB2, KCNA1, GRAP2, PASD1, TNFRSF10B, BCO2, TAB1, STAT2, VMP1, PCSK6, POU6F2, MOGAT3, ARHGAP24, GBX2, ST6GALNAC2,
ALOX5, MYOZ3, NLRP12, TMEM207, SLC25A41, KRT31, ADCY5, DOCK9, ITIH5, LY75, ATL2, RAB11FIP3, SLC4A1, SPRR2G, DUSP1, CHD8, DNAH2, TCIM, CAMKMT, TLCD2, SH3BGRL3, FCF1, MUC21, DHODH, NCCRP1,
RPS6KA6, G6PC2, CAVIN2, ENO3, SLC35C1, SEMA4G, TALDO1, FAM153A, GCFC2, TRIM62, SLC12A3, PLLP, UACA, PLPP7, GPR65, FSHB, HMGCS2, TMEM204, SCD5, C15orf62, NIPAL3, RUNX2, PEA15, CHMP6, ARL15,
PPP6C, FLT4, FEM1A, ARMC5, RXRB, TMX4, SOST, NUDT13, YWHAH-AS1, TLR7, HOXD3, DPEP1, OCEL1, SUSD4, TMEM79, SECISBP2L, SCMH1, OSCAR, MYO3A, EDAR, WNT8B, TMEM191B, KY, VCAN, EGFR,
SELENOK, BRAF, ISX, TEDC2, TMEM191C, TMPRSS5, TXLNG, RANBP6, PDE6G, PON1, TJP2, YOD1, SLIT3, APEH, KLF6, ETV6, SZT2, PTGDR, FHL3, SVIL, SNAPC2, NKIRAS2, SYNPO, FAM153CP, WDR3,
BSN, KIAA0513, SEC14L2, KANK2, MPZ, CDK10, ZNF865, NUAK2, PAK6-AS1, PTCD3, KCNK3, RCOR1, ARHGAP45, CCDC32, JADE2, CASP2, GLIPR2, TMEM140, RBM19, SLC7A14, TSPAN33, RSL1D1, CD164L2, RABL3, COL6A5,
ZNF572, C14orf119, GRIK5, RASAL1, STX2, SYVN1, C17orf107, TBKBP1, C5, IFIT5, SEMA7A, HSPA12B, APCDD1L, ATP1A2, TNNT3, CLDN2, STAT5A, CHSY1, KCNH3, SYS1, RPS6KA2, KCNT1, F2RL3, TMEM170A, BORCS7,
VAMP4, SRRM4, IGFBP5, CDKL2, CD2BP2, CA12, VGLL4, TAS2R20, ARFGAP1, TKT, ZRANB1, PEG10, DNM3, BSG, MOCS3, RPL10, ARHGAP31, PAX7, CD47, PDYN, PAX8, STAC, LRRC10, CD44, CD300LG,
COL4A4, GP5, ALOX15B, RTCA, RAB23, CYP46A1, NAP1L4, NAIF1, IL10RA, ARHGEF10L, WDR45B, PTCD1, LGALS4, RP2, ATP5MF-PTCD1, SIK2, YKT6, NT5E, IDE, ARAF, EPHB3, CLP1, CFAP44, FMO5, NCALD,
HFE, MXRA8, VAMP3, TMEM45B, DUSP4, MED19, HIBADH, SLC6A20, TRIM68, CIAO1, PPT1, CFAP77, AIDA, ISM2, LOC100506422, EFEMP2, LMX1A, UGT2B15, PDGFB, PVR, SP140, ACLY, UGT2B17, EOGT, RPTOR,
DLX6, KLF3, FAM50A, KLHL6, NR2C1, PGAP1, YAF2, PRMT3, GLIS2, LCLAT1, ZNF853, SMOC1, GINM1, TIMM8A, INHBC, CCP110, CDRT4, RPL28, B4GALNT2, MRGPRF, SCP2, THBS1, KLK9, FBXO40, XYLB,
CENPN, SYNPO2L, NIBAN2, VEPH1, TRIL, NDUFB8, NCEH1, ZFP36L2, MPZL2, GNRHR, COQ9, RPAP3, FRAT1, TVP23C-CDRT4, LPP, ZNF816-ZNF321P, CHURC1, ZFC3H1, LY9, RHEX, ANXA8, SLC19A3, ANXA8L1, FXYD6, POFUT1,
CHAF1B, ANK2, PSG8, NRIP2, TENT4B, LURAP1, ARHGEF7, PMAIP1, CLDN23, BECN1, HLA-DOA, GINS1, HCFC2, ABHD14A, NUP98, A1BG, FANCC, FYB1

Gene set: hsa-miR-1289
Link: http://www.targetscan.org/cgi-bin/targetscan/vert_70/targetscan.cgi?mirg=hsa-miR-1289
